# Memory B cell, Epidermis

Organism: Homo sapiens
Source: CellMarker 2.0
Tissue: Epidermis
Condition: normal

Marker genes (1):
- CD27 (CD27 molecule): review (PMID 33287869)

Cell Ontology: CL:0000787
Papers: Single-cell transcriptome profiling of an adult human cell atlas of 15 major organs. Genome biology 2020 (PMID 33287869)
